Organism: Arabidopsis thaliana
Source: Gene Ontology annotations
Aspect: molecular function
Evidence codes: IBA biological aspect of ancestor; IDA direct assay; IEA electronic annotation; IMP mutant phenotype

Genes annotated directly (5):
- PFA-DSP1 (Phosphotyrosine protein phosphatases superfamily protein): enables, IDA PMID:35468885; IDA PMID:35640071; IMP PMID:35640071; IEA
- PFA-DSP2 (Phosphotyrosine protein phosphatases superfamily protein): enables, IDA PMID:35640071; IEA
- PFA-DSP3 (Tyrosine phosphatase family protein): enables, IDA PMID:35640071; IEA
- PFA-DSP4 (Phosphotyrosine protein phosphatases superfamily protein): enables, IDA PMID:35640071; IEA
- PFA-DSP5 (Phosphotyrosine protein phosphatases superfamily protein): enables, IDA PMID:35640071; IEA

Genes annotated directly: enables, IBA (7):
- NUDT17 (nudix hydrolase homolog 17)
- NUDX13 (nudix hydrolase homolog 13)
- NUDT21 (nudix hydrolase homolog 21)
- NUDT18 (nudix hydrolase homolog 18)
- NUDT16 (nudix hydrolase homolog 16)
- NUDT4 (nudix hydrolase homolog 4)
- NUDT12 (nudix hydrolase homolog 12)

GO term: inositol-5-diphosphate-1,2,3,4,6-pentakisphosphate diphosphatase activity
Catalysis of the reaction: 5-diphospho-1D-myo-inositol 1,2,3,4,6-pentakisphosphate + H2O = 1D-myo-inositol 1,2,3,4,5,6-hexakisphosphate + phosphate + H+.
Identifier: GO:0052845
Parent terms: is a inositol diphosphate pentakisphosphate diphosphatase activity
